Organism: Dictyostelium discoideum
Source: Gene Ontology annotations
Aspect: biological process
Evidence codes: IMP mutant phenotype

Genes annotated directly (2):
- carA-2 (G-protein-coupled receptor): involved in, IMP (has input acaA) PMID:23902692
- carA-1 (G-protein-coupled receptor): involved in, IMP (has input acaA) PMID:23902692

Further genes annotated to more specific terms (2):
adcC adcB

GO term: adaptation of signaling pathway
The regulation of a signal transduction pathway in response to a stimulus upon prolonged exposure to that stimulus.
Identifier: GO:0023058
Synonyms: adaptation of signalling pathway
Parent terms: is a regulation of signal transduction
Child terms with annotated genes: negative adaptation of signaling pathway (4)
